# RACK7 27058665 Chip-Seq MCF-7 Human

Organism: Homo sapiens
Source: Enrichr library ChEA 2022
Set type: target genes near binding peaks of a transcription factor in ChIP experiments
Resource: https://maayanlab.cloud/chea3/

Genes (1679):
DHDDS, PLEKHG5, SLC16A11, RNF157, VSIG10, FOXP4, PAPSS2, ZCCHC24, NHLH2, GIT1, LHB, CC2D1B, ELP2, FZD4, INSIG1, PHYH, AVPI1, DENND3, FTL, NAP1L4, POGK, TPST2, MCAM, SLC25A3, IGDCC3,
NEIL1, RHOV, AMIGO1, LRFN4, IGSF3, DLGAP4, KIAA2013, ANO9, GDF15, NBR1, ABHD4, PRPF38B, ZYX, SPSB1, IL27, CABP1, ABTB2, SAMD11, MNX1, FAM167B, ZNF644, RSPH6A, TANK, PFKP, PINK1,
WDR26, CASZ1, TM7SF2, PER2, COXFA4L2, ATP1B1, CHST6, PPP2R5A, LARP1, SLC67A2, MMP15, IMPA2, MSL2, UBE2Q1, CTDSP1, CORO1B, HELZ, TSKU, LRRC10B, PLCB4, SHROOM1, RFX7, GPN2, BTG2, PHLDA3,
JAG1, HNRNPR, ACVR2B, MGST2, UBR4, ZYG11A, S100A13, CCDC88B, DFFB, TCF25, ANXA9, PYGO2, ACTR6, HSD11B2, CLEC11A, HEXIM1, SFMBT2, POLR3C, HPN, RNF220, ASCL1, CALHM2, ADAMTSL4, CMIP, TRNAU1AP,
SPHK1, MCOLN2, HDAC7, BLVRB, C1QTNF1, FRAT2, SMAP2, CKAP5, ARHGDIA, PRKCD, FAM20B, BAIAP2, SLC25A10, ZNF281, PHF21B, JAG2, HSPB1, TCN2, XRCC3, ADAT3, CDC14A, BLOC1S3, NRP1, VAMP2, TADA2A,
FOSL1, SPATA13, SCARB2, ZFAT, PRKCE, KIF2C, INF2, ANKLE1, PCDH7, NCK2, UBE2G1, PDLIM1, KLF9, TRIM8, RCOR1, RAMP1, SLC35F2, SLC44A4, FBXO33, AGL, TBX6, GADD45G, LCN8, CCNY, IRF2BP2,
RTN4, JUNB, COX5A, CBY3, HSD17B12, FANCF, IL24, BCL2, EPS15L1, JDP2, USP7, OSCP1, KCNK6, ARHGEF12, EIF4B, PWWP2B, SGMS1, EPB41L5, SATB2, SEPHS1, ASPG, KCNJ9, UBC, DNAJC3, ASB13,
TGFB2, TXNDC5, GPRC5B, MYOG, CISD1, ANKRD24, SVIL, WASF3, ZMYM2, HPDL, EPS8L2, SYF2, ZMYM4, CABLES2, MIOX, CDC42, PDF, UBXN6, POU5F1, PHGDH, MX2, CLK3, PSMB10, BTG1, VPS72,
CLSTN1, FAM53B, HELLS, MTMR10, ACTN4, XIRP1, VGF, KLF1, HKDC1, BCR, SERTAD3, MKNK2, PFKFB4, ELF3, DNASE1, MX1, CEACAM6, RRM2, FUCA1, GOLGA7B, DCLRE1B, MEX3B, OSGIN1, DDB2, GDNF,
CDK2AP2, BBS10, EFNA1, B4GALT6, ZNF653, HMX3, PARP4, NEK2, SLC25A44, TALDO1, NADK, PUS1, HOXC12, MYO5B, MSH5, DSP, NFIB, CD63, HDGF, FLT3LG, VIM, NVL, GAD2, KCNK1, UBE2T,
BMPR1A, ITPK1, NPL, FBXL22, LPIN1, TARBP2, TTF2, ARHGAP29, OTUD3, SLC16A3, DUSP6, KIAA0040, FUT1, ZBTB41, P4HA2, RCC2, COL9A3, LRP10, MFAP4, PARK7, FOSL2, ACHE, MYADM, MARCKSL1, SLC23A1,
BCKDK, CCDC136, KAZALD1, SLC7A5, TIAL1, PDE8A, HES4, TFAP2A, CAMK2G, SETDB1, ERRFI1, TM9SF2, GAL3ST2, SREBF1, S100A9, KLHDC7B, CTBP1, HSPA8, MT2A, UBL4B, IFI6, BIK, MPZL1, COL9A2, GSTP1,
LNX1, IER5, HCST, DVL3, GMEB2, ATXN7L2, SLC22A25, RPRD2, HOMER1, NR6A1, FOXF1, HOXB4, NBEAL2, CAPN1, CREB3L4, MAML3, NUDT4, SRCIN1, RND1, MICALL2, FARP2, CDK18, ITPRIP, PFN3, CTDSP2,
GPHN, PKMYT1, RPL22, CDH3, DNAH5, PDXK, AMIGO2, NR1D2, TEAD3, SIX5, CDC42BPA, SHB, UNC5B, SLC22A11, RHOC, NCCRP1, NKX2-8, KRT13, MLXIPL, DHRS3, EMILIN1, ARHGAP21, SCRN2, CDH24, INSR,
TP53BP2, UFC1, CREB3L1, OTUD1, MXRA8, PCSK9, HSPG2, ITGB2, PAFAH2, HSF1, PABPN1, SNED1, PTH2, NBPF15, REPIN1, PPP2R5C, JUP, ACADVL, CASP14, GLIS2, LZTS2, TAGLN, RAB40C, ADRA2B, ANP32E,
PACS1, KDM6B, DAD1, STK32C, BCAT2, RAB4A, XKR8, WDR74, RGMB, DLK1, NR2F1, KRTAP5-11, SNX33, OTUB1, FDPS, VEGFA, ZNF385A, OPN3, KIF26B, GSG1, PFKFB3, RASAL1, MPG, RNPEPL1, IKBIP,
KCNK15, LENG1, ZNF771, FKBP5, CDCA8, LITAF, CASD1, KLK2, RALGDS, SMTN, MRPL55, DBNDD1, FBXL14, FIBCD1, GPI, SPRY1, CACNG4, EIF4G3, ACBD5, EPOR, CSF2, SLC35D1, S100A14, CDK1, RXFP4,
CTH, DDIT4, AURKAIP1, PREX1, KRT15, KCNQ4, GSTM3, ADRM1, EIF4EBP2, CLIC4, TTYH3, SLC1A3, SEC14L5, AP1S1, ORAI1, CD44, JMJD7-PLA2G4B, MFN2, SLC25A15, ZNF592, ARHGAP22, FMO5, PAWR, PRTN3, HIPK4,
CYB5R2, TBX10, HSBP1L1, SMG7, PCDH1, DUSP3, SNX27, GMEB1, KRTCAP2, EPHA4, MED12L, CYP26A1, ANXA11, ADORA2B, CREBBP, POU2F1, CELF3, ACTL8, ADAR, BICD1, MUC1, CRYBA2, HNRNPA1, GADD45A, FARP1,
LDLRAD1, GNG3, ATF4, KRTAP5-6, ZC3H12A, ATP6V0B, CHD1L, PCNP, SOAT1, PPP1R8, NPR3, IRX3, ZNF444, APLP2, YBX2, IFNGR2, CHMP6, ENDOU, ABLIM1, MAPK6, LYPD1, KDM4B, EDN2, SPTBN2, LSS,
HNRNPF, PCDH8, EI24, PALM3, SKI, OVOL1, WBP4, ZNHIT6, CHD9, HSPB7, UNC93B1, ACCS, SPMAP2, PTGFRN, QTGAL, SLC30A3, PMP22, PKP2, SHISA7, VPS37B, ZNF764, PMVK, CCT3, ARIH1, DENND1B,
MYH9, HPS1, PNMA1, HOXD12, CHGA, PPP1R9A, RALB, SELPLG, ASTL, ID2, POLR2D, DUSP14, CLMN, RAP2B, CMPK1, ENAH, PI4KB, MTA1, BAHD1, TNFRSF10C, NEK3, HES6, CIITA, BEST4, SSBP4,
SLC30A2, PCBD1, FAM111B, PKP3, HTATIP2, UBE2F, VSX2, DDX59, PDGFA, CPT1A, MOAP1, ACVR1B, KIAA1614, SNAPIN, PLEKHA1, ZNF219, ISG20, NME2, DLG5, PA2G4, FOS, EZR, TMEM121, NRSN2, MBD6,
HAS3, MIB2, MAGI3, CSDE1, ZHX3, CBX2, CD300LG, MAPK8IP2, MAPK8IP3, FAM111A, DNMT3B, MAN2A2, TMEM170A, USP22, SLC7A1, DCAF5, SGCA, CADM1, TMEM79, CRIP2, TAP1, SHISA5, PIAS3, ETV2, VWCE,
B3GAT3, FUT7, DPH5, TSPAN31, SLC29A2, RNF103, N4BP2L1, MGAT4B, EMP2, AKAP8, ATP1A1, S100A4, FBXO6, PPP1R3E, HIVEP3, HAPLN1, ADO, MEX3A, PRDX6, NIT1, NOTCH1, AEBP2, SNAP47, RAI1, VAV3,
CAMKK1, SHISA9, MEAF6, ZBTB25, TRDMT1, SLC2A13, NCOR2, EPB41, SLC47A2, MYO15B, DYRK2, TMPRSS13, RHOBTB3, NRG2, INHBB, P2RX4, PRKACA, KLHL36, SRL, MANEAL, HTR1D, REEP3, PPM1E, MIIP, ARHGEF19,
LRFN5, JMY, AGRN, SH3BGRL3, ZNF280D, SLC5A11, PRPF40B, CITED2, CADM4, LRRC47, BEGAIN, SSU72, ECHDC2, PPM1K, SIN3A, B2M, STX5, AP1B1, SEC22B, SLC44A1, TOMM20L, C1QTNF8, PDCD7, RPH3AL, ANKRD34A,
POLD4, SLC11A2, TBCC, THAP11, SLC25A33, ESRRA, FOXN1, GLTP, ELOVL2, DCLRE1C, WNK1, MKX, KRAS, S100A16, C2CD4D, EHD1, CNNM3, ARID1A, LY6D, CRIM1, MRPL17, TMEM39B, GUCY1A2, RELT, KCNH8,
FBXL16, DUSP13B, EYA3, HS6ST1, ZNF518A, HAGHL, KLC1, FH, B4GALT2, PPIH, TSC22D1, CGREF1, IFI44L, ABCC11, YAP1, SLC25A1, MR1, OSBP, ANKRD50, PLOD1, RNASEL, CCDC24, TJP3, NHSL3, PIK3R3,
SFN, KNDC1, DNAJC16, MINPP1, NFATC4, ACAP2, ZMYND12, AGMAT, HECTD1, SIDT2, SERBP1, TMEM222, RGS16, ALPK3, RANGAP1, RABGGTB, HSD17B1, MAPK15, COTL1, ADARB1, EPHA2, B4GALT7, ELK3, TMPRSS4, CIRBP,
LMOD1, ABCA3, VASP, HMGCL, KRT7, GALNT6, GRSF1, SKA2, NECAP2, GOT1, PAQR4, CST6, TRIM62, FOXP1, HOOK2, BCL2L1, TMEM51, DENR, UGT1A6, TPM4, IGSF8, SUV39H2, VCL, CSRP1, SLC6A15,
COLEC12, NLRP6, FLNB, ZZZ3, RCC1, MYOF, ALDH3B2, ARRB1, WNT4, B3GALNT2, GPR137, TDRKH, PIK3R2, USP1, TXNIP, SCYL1, THRB, PRKAB2, CYP2R1, BTBD8, MRPL4, LIN9, PIGC, RNPEP, FADD,
CUEDC2, LRRC8B, RIC8A, MAN1A1, ARHGEF1, PIM3, RPP25, MYBPC3, CREM, ST3GAL3, TEAD4, CENPF, GNG12, CPLX3, EGR2, IRF6, NDUFS2, IL15RA, BAMBI, N4BP3, LRIG2, CDC7, SLC5A8, ETFA, LGALS3BP,
ZNF593, ALG14, TMPRSS2, GGT6, INTS2, IL17C, LPIN2, PTP4A1, TMEM52, PGAM1, RGL3, BRI3BP, CNOT12, PPP1R14B, PARP6, TAGLN2, ARHGAP40, SUPV3L1, NEDD4L, SYNGR1, GPD1L, WNT11, OPLAH, EIF4A1, ABCC2,
CCDC85C, WSB2, IDH2, KDM1A, ARHGEF11, EEF1A2, BCL9, PUSL1, PYROXD1, SECTM1, FBXO34, EDEM3, CMTM4, ATP2B4, SPINT1, EFNA3, ITPKC, RHOF, ZMYM5, GAL, KCNH2, INPPL1, SMAD7, TBX3, PGD,
IGFBP4, GALE, TRIM47, NEK7, AKR1A1, TIPRL, TBC1D8, ATXN2, SLC61A1, SYDE2, TNFRSF12A, ACTN1, PELI3, COL1A1, EIF3M, XYLT2, ST6GALNAC4, TJAP1, DCUN1D4, SPSB2, ENTPD2, PLEKHN1, GSTM4, CR2, FBXL8,
SAC3D1, LARP1B, TMTC2, SLK, TSPAN14, CAP1, TTC9, KSR2, POLD2, HTRA3, ATN1, KEAP1, MDK, UBB, SPOCD1, PLIN5, PPT1, PEA15, CHMP1B, SH2D6, ZNF839, LRP8, SP7, RNF26, DIRAS1,
ATG4C, BAG1, UCP2, APOA1, ICOSLG, CYP27B1, ASB2, RILPL1, LMCD1, QSOX2, RUSC1, TMEM80, BLOC1S2, TBC1D4, ZNF646, CALML5, NKPD1, YIPF2, ASCC1, TRAF3, ELF5, MAP2K3, A2ML1, AMBRA1, ARID3A,
TMEM205, MRTO4, SMAD6, CDT1, PDZK1, PRPF3, PCGF2, EFCAB7, CAMK1D, CLDN3, TMEM123, S100A11, SORT1, RNF44, HOXC11, SLC25A39, AHR, EEIG2, LAD1, S100A1, ARHGAP10, U2AF2, PHLDA2, KITLG, CDC42SE1,
NQO1, DBP, CNPY1, KLHDC2, SLC41A1, TMEM134, UBTF, MAZ, KPNA6, PER1, HES1, PLEKHA7, ESPN, MTMR11, ATP11A, ACTG1, FBXO42, TFAP2E, SF3A3, TOE1, POLG, SRC, MUC2, DLK2, CATSPERG,
GSN, AHCYL1, THAP3, TMEM200B, ZBTB2, WNT10B, FCRLB, RTKN2, ARL6IP5, TSPAN1, IL10RB, SERPINB8, CARHSP1, RXRA, RNF207, HSPB8, MC1R, TDRD12, ADCY4, ZNF598, DYNC1H1, HDAC1, RDX, DGKH, CEBPB,
TAF1A, RHBDF1, TRIM63, SYT7, SETD7, FGF3, PDE4C, SDC4, RTN4RL1, PANK1, CNIH3, COMTD1, TPPP3, GALNT14, NEFH, PDGFB, TFF1, PSEN2, RLF, GFER, PRSS36, FLAD1, KCTD21, PPP2R2A, TGFBRAP1,
CBX4, IFT140, LPAR5, MAST2, SAAL1, CDC42EP5, PEX11B, RALGPS2, GRIK3, GLRX2, ADAMTS9, IGF1R, KBTBD6, CREG1, GRM4, PDE4B, ABCB10, MFF, CKS1B, ABHD11, ANKRD16, GNA13, FKBP4, ZDHHC18, ZFP36L1,
MDGA2, RPUSD1, TNFRSF1A, HHEX, ADM, MXI1, TTC12, TMEM131, RASGRP2, PPP1R3F, AP2M1, MARK4, ATPAF1, JOSD1, SNAPC4, DOCK1, SIAH3, DFFA, ARV1, PLEKHH1, PTPRF, PADI3, IRF1, HOXC10, ATP2A3,
AHNAK, PHLPP1, MYO5A, SIK3, PARP14, DUSP4, FOXC1, PMF1, MFSD2A, KRT36, RET, GRHL3, DDX24, CCND1, CDKN2C, ROGDI, CNKSR1, ISYNA1, TMC8, EML3, IGFBP6, ZMIZ1, NCOA7, CAMKK2, COL18A1,
JMJD4, NTN5, SCAMP3, HYI, AFAP1, ADNP, CHID1, HNF1B, SEMA6A, MEN1, ATG16L2, SRM, LBR, SYT15, RRP15, CRABP2, DOK4, SPI1, ATG2A, ABCB9, GPD2, ADAM8, GPR19, PGBD2, PITPNC1,
ATOH7, OPN4, DECR2, RPS6KA5, SPEF1, SRRM1, LAMB3, MAP1LC3B, TCIRG1, TMEM9, ITGB1BP1, ZNF629, RHOU, DTX3, NBL1, JMJD1C, ZBTB35, ARTN, ZIC4, ZBTB40, ZFHX3, ZNF487, EGR3, CMBL, UBE2Q2,
PHF12, CYP26B1, LIMD1, GET4, SELENBP1, TAF12, STX3, HEYL, EXTL1, ST3GAL4, USP48, DUSP12, YY1AP1, FOXJ3, ADORA1, S100A6, WDR81, YPEL3, ITPKA, TRAF5, PTPRCAP, DR1, JUN, YY1, SH3BP2,
TLE1, SIX2, CORO1C, NRAP, KLHL25, PLEKHG6, P2RY11, CALM1, TLE3, NUDC, TOR3A, NMNAT2, SLCO4A1, KRT80, CASP8, TRPS1, AKT1, RNF2, SLC39A13, TMEM167B, G6PD, LRP5, ACBD6, FST, SPRY2,
PYCR2, KCNJ11, UBE4B, PLXDC2, GDPD1, PSCA, CACNA1S, ARHGEF10L, TRIM45, UEVLD, TPM3, CSGALNACT2, AK2, SLC2A1, ING5, KDM5B, KCNB1, CELSR2, IFITM3, COX8A, COX6C, GPR157, WARS2, ZMPSTE24, UAP1,
PPP1R9B, UBIAD1, INS, EML2, BAZ1A, ZMYND19, HRAS, GSDMD, VPS37C, NR4A3, DNAJC11, FITM1, AQP3, SLC16A9, MMACHC, FOXO1, PRR13, TLCD1, SFXN5, COL16A1, S100A10, TRAF4, ARHGEF16, PIK3IP1, TMEM109,
FOXO3, RPL36, HOXB9, LIMK2, PRPSAP2, IQCC, SLC9A1, SRCAP, ZBTB7B, MVP, RAB3GAP2, ECSIT, TBL1X, CCDC28B, PTMS, PAK4, RDH16, SOCS3, HK1, SDR9C7, ARHGEF2, ASPHD1, SNX22, EPB41L1, PLK3,
SSH1, RHBG, DUSP9, VASN, E2F2, PTPRU, RFX1, TGIF2, SEMA3B, PROC, NSUN4, FRAT1, S100A2, LONRF3, PIP4K2B, NPC1L1, GEMIN4, GSK3A, ZNRF1, PROCA1, EMD, CABLES1, STT3B, NT5DC2, TMEM125,
NR4A1, UBAP2L, CCDC85B, MYO19, S100P, CDC73, PXN, PAOX, MAP3K14, GNB1, ANKRD13D, IDI1, PSMC1, AKT2, CNNM2, PLXND1, NTN3, ATXN7L1, CDC42BPG, WDR37, NUCKS1, RAB13, PTDSS2, ANKRD2, HIC1,
FANCA, SLC2A3, DLAT, PROCR, RPA2, BMF, FADS3, PARP12, TNFRSF9, NR2F2, TMEM229B, POFUT4, LDHA, PUM1, ARF1, RAD9A, COMMD7, MLLT6, TRIM33, EIF2B3, MPI, CISD3, KLHL27, HACL2, KTI12,
RPL18, NUF2, PPFIA1, ZNF696, PKP1, QTMAN, APH1A, CXCL12, EHBP1L1, PTMA, CSK, CYB5R1, ESYT1, SMPDL3B, NCDN, IGDCC4, MMP17, DHRS7B, ZNF362, SFXN3, ITPKB, ZNHIT2, KHDRBS1, MSRB3, TEX2,
LINGO1, ADD3, ISG15, ST8SIA6, FAM76A, FRMD8, DLX3, METRN, RILP, CLDND2, MED13L, MUC5B, CLCC1, ZNF48, DEGS1, BCAR3, KCND3, TSNARE1, USP3, CLCF1, RAB37, GAA, DDOST, CARD14, CYB5R3,
NTRK1, TBC1D10B, PTTG1IP, LRRC26, NME4, PRKD2, ARL8A, FAAH, FKBP2, MGMT, ALOX15, AQP5, FAM167A, CKAP4, LCN12, MBTPS1, BTBD19, CLSPN, MIER2, PDZD8, FOXD3, WDR90, SOX13, SLC25A29, YBX1,
MMS19, TMEM89, KLHDC7A, DRC8, WDR89, ID1, RAN, KIF11, TRAPPC3, RCOR2, FASN, MYH14, RPL41, BOLA1, FBXL15, LRRC41, HAPLN3, MEI1, HBQ1, WDR47, PCK2, STK40, RASSF3, VCAN, ODF2L,
SMTNL2, SMAGP, RAB26, MYL6, DEF8, UPF2, ATP13A2, DVL1, ISG20L2, MRPL20, BCL11B, PGAP2, PATZ1, BNIP3, GJC2, CA4, HOXC4, TNNT1, MSX2, CFL1, KHNYN, FJX1, GALNT4, ANKRD9, TMEM184A,
S100A8, KRT8, LOX, TBC1D2B, SERGEF, MRPL9, TMEM17, KIF1B, EHD4, ARPC5, PTP4A2, HDDC3, ALDH3B1, KRT32, KLHL21, GPX4, SULT2B1, PHC2, NMRAL1, MBNL2, RPL10A, ITSN2, HNRNPH3, IMPDH1, CAPNS1,
PPP1R10, EXOSC10, DACH1, ANKRD13C, SLC13A2, GGT5, ETNK2, ZNF239, ZFP36, PNPLA1, DHRS12, SLC27A3, DAPK2, PPP1R15B, JTB, POGZ, ID3, LMO1, PTBP1, PNRC2, CLEC1A, NMNAT1, HTRA1, DNAJC5, PSMA5,
ZC3H11A, RASSF7, SAMD10, SEC14L1, HAX1, PFKL, MTR, PTPRJ, RPS6KB2, PRDX1, GUCA2A, PRMT6, MED18, HES5, YIF1A, GRHL2, BCAR1, PPP1R12C, SH2D4B, NPC1, GNL2, CORO1A, TUBB, CD82, NIPAL3,
PEX10, BMP7, BCL3, TTC39A, SCARB1, UCK2, MRPL49, RHOQ, FURIN, SNRNP200, LGALS3, LMNA, ZNF687, NAV1, FGFRL1, SYVN1, HPCAL1, SCNN1A, NBPF3, DTNB, ST8SIA1, RPL28, LRG1, SMYD2, ST8SIA4,
PPP3CA, IRX2, YTHDF2, ZNF827, THEM5, SP1, CXXC5, PRCD, PPP1R3B, MARVELD1, PLIN3, WNK2, CCDC18, TDRD1, GFRA1, TJP1, DDIT3, CNNM4, MSL1, MZF1, KIFAP3, GALNT2, TXNRD1, ENO1, LCK,
PRDX3, NAB2, TIMP2, SERPINA3, SIK1, MAP3K6, TSPAN15, HAPLN2, DGKZ, GJD3, HK2, IKBKE, XPO6, ITPR2, OAZ1, AHDC1, VAMP1, NCOA3, TMCO4, PRCC, CTTN, CD58, CEND1, LAMC1, TOB2,
S100A3, RAP1GAP2, SIX4, DHX9, TGFB3, PTGR2, ONECUT2, BRD3, RAPGEFL1, LHX2, SLC12A4, MUL1, TAF5L, TRIM3, KCNJ8, LSM10, DLX4, LTBP3, SLC38A2, SAV1, GAS6, GLUL, MAT2B, TCF7L2, SDC3,
VWA1, SLC25A28, SLC67A1, CDC42EP2

Study: PMID:27058665
